microRNA set: positive regulation of receptor-mediated endocytosis involved in cholesterol transport
Species: Homo sapiens
Database: miEAA, miRPathDB GO Biological process mature

microRNAs (1):
- hsa-miR-133a-3p
